SFPQ HepG2
Homo sapiens, ENCODE eCLIP, as collected in the RBP Gene Set Collection v1.0

Content: genes whose RNA carries reproducible eCLIP peaks of the protein in the named cell line

Bound RNAs (670):
ABCC1, ABCD3, ACAP3, ACSF3, ACSL3, ACSL4, ACTN1, ACTN4, ADARB1, ADGRG6, ADIPOR2, ADK, AFDN, AFF1, AFG2A, AGAP1, AGAP1-IT1, AGAP3, AGO2, AK4, AKIRIN2, AKT1, AKT2, ALOX12P2, AMBRA1,
ANKMY1, ANKRD11, ANKRD17, ANKS1A, ANP32A, AP3D1, APLP2, ARFGEF2, ARHGAP12, ARHGAP18, ARHGAP5, ARHGEF10L, ARID1B, ARID3A, ARID4B, ASMER1, ASPSCR1, ASXL1, ASXL2, ATF7IP2, ATL2, ATP11A, ATP1A1, ATP6V0C, ATXN1,
ATXN10, ATXN2, B4GALT5, BBX, BCAR1, BCL6, BCOR, BICRAL, BIRC6, BLCAP, BMP4, BMPR2, BRD1, BRD3, BRD4, BSG, BTBD2, BTBD3, C1GALT1, C1orf159, CA5A, CADM1, CALCRL-AS1, CALM2, CAPN15,
CAPRIN1, CARHSP1, CBFA2T2, CCDC144NL-AS1, CCDC85C, CCNY, CDC14B, CDC42, CDC42EP1, CDH2, CDHR3, CDIP1, CDK6, CDKN1A, CDS2, CDYL, CELF1, CEP170B, CEP43, CFLAR, CHD2, CHD6, CHD7, CHFR, CHLSN,
CHN2, CHST15, CLASP1, CMIP, CNKSR3, CNN2, COBLL1, COG5, COL18A1, COQ8A, CPE, CPNE1, CPPED1, CREB3L2, CRIM1, CRK, CRTC1, CSNK1D, CSNK1G2, CTBP1, CTDSPL2, CTIF, CTNNB1, CTNNBIP1, CTNND1,
CUX1, CXADR, CYTH1, D2HGDH, DAGLB, DAPK1, DAZAP1, DEAF1, DENND1A, DENND5B, DHRS3, DHRSX, DIDO1, DIP2B, DIP2C, DLC1, DLEU1, DLEU2, DLGAP4-AS1, DNAAF5, DNAJB6, DNAJC5, DOCK1, DOK6, DPY30,
DUSP9, E2F3, EEF1D, EEFSEC, EFHC1, EGLN3, EHBP1, EIF4A1, EIPR1, ELL2, ELOVL2, ELOVL6, EML4, EML6, ENAH, EPAS1, EPC1, ERF, ERRFI1, ETS2, ETV4, EVA1A, EXOC4, EXT1, FAM169A,
FAM193A, FAM193B, FAM20C, FARP1, FARSB, FAT1, FBH1, FBXO31, FBXW11, FBXW7, FCHSD2, FGFR3, FLNB, FMNL2, FNDC3B, FNIP1, FOXK1, FOXK2, FOXN3, FOXO1, FOXO3, FOXP1, FOXP4, FRAS1, FRMD3,
FTCD, FTX, G3BP2, GAK, GALNS, GET4, GGA2, GLG1, GMDS, GNA11, GNB1, GNG4, GOLGA3, GOLPH3, GPC3, GPC6, GPHN, GPR35, GPT2, GRAMD1A, GRB2, GREB1, GRK2, GRTP1, GSE1,
GTF2IRD1, GTF3C2, GUSBP18, HCG18, HDAC4, HDGF, HDHD2, HDLBP, HECTD1, HIBCH, HIPK2, HIVEP2, HK2, HLF, HMGA2, HNF4A, HNRNPC, HNRNPF, HNRNPUL1, HOXA3, HP1BP3, HPCAL1, HS2ST1, HS3ST3B1, HS6ST1,
HSPG2, IGDCC3, IGF1R, IGF2, IGF2BP1, IGF2BP2, IGF2BP3, IKBKG, IL1R1, IMMP2L, INS-IGF2, INTS6, IQSEC1, ITPR2, ITSN1, JADE1, JARID2, JMJD1C, JPX, KANSL1, KDELR2, KDM4B, KDM5B, KDM7A, KLHDC4,
KMT2E-AS1, L3MBTL4, LAMA5, LARP1, LARP4B, LCOR, LINC00511, LINC00910, LMAN2, LMTK1, LPCAT1, LPIN2, LRCH1, LRMDA, LRP5, LRRFIP1, LYRM4, LZTS2, MACROD1, MAD1L1, MAFG, MAFK, MAGI1, MAGI1-IT1, MAGI2,
MAML2, MAN1A1, MAP3K1, MAP3K2, MAP4K4, MATR3, MBD3, MBNL3, MED15, MED16, MEGF6, MEMO1, MFHAS1, MGAT5, MGST2, MICA, MICAL3, MICOS10, MICOS10-NBL1, MIR17HG, MIR34AHG, MIR4435-2HG, MIR4664, MIR4713HG, MIR924HG,
MREG, MSI2, MSL2, MTA1, MTCL2, MTG1, MTMR3, MTSS1, MTUS1, NAA60, NACC1, NACC2, NAP1L1, NBL1, NCOA2, NCOA3, NCOR2, NDRG1, NEAT1, NECAB3, NEDD4L, NEDD9, NEK6, NEU4, NFAT5,
NFATC3, NFE2L2, NFIA, NFIL3, NFIX, NHSL1, NIBAN2, NINL, NKD1, NOL4L, NOS1AP, NPAS2, NPM1, NPSR1-AS1, NR1H4, NRIP1, NSD2, NXN, OAZ1, PACSIN2, PAFAH1B1, PANK2, PAQR8, PARD3, PARN,
PCGF3, PCGF3-AS1, PCSK6, PDK1, PDXK, PEG3, PGS1, PHF14, PHRF1, PHYHIPL, PIEZO1, PIP5K1A, PIP5K1C, PISD, PKM, PKNOX1, PKP4, PLCB1, PLCXD1, PLD1, PLEKHA1, PLXNA1, PLXNB1, POM121, POR,
PPM1H, PPP1R9A, PPP2R2D, PPP2R5E, PPP6R3, PRAG1, PRDM10, PRH1, PRKCA, PRKCZ, PRPSAP1, PRR4, PRRC2B, PRRT3-AS1, PSPC1, PTCHD4, PTK7, PTMA, PTP4A1, PTP4A3, PTPN12, PTPRA, PTPRF, PTPRG, PTPRK,
PTPRN2, PTTG1IP, PUM2, PVT1, QKI, QSER1, RAB11FIP3, RAB11FIP4, RAB12, RAB17, RAB1A, RAB7A, RABGEF1, RABL6, RAD51B, RAI1, RALGAPA1, RALGPS2, RALY, RANBP3, RAP1B, RAPGEF5, RASGRF2, RASSF3, RBM12,
RBM14, RBM14-RBM4, RBM4, RBM6, RBMS1, RBPJ, RCOR1, RELN, RERE, RFX3, RGS12, RHBDF2, RHEB, RNF126, RNF2, RNF4, RNF43, ROBO1, ROCK2, RORA, RPAP2, RPS29P7, RPS6KA3, RPTOR, RRBP1,
RREB1, RRM2, RSPRY1, RTN4, RXRA, RYBP, SACK1H, SAMD4A, SAMD5, SAR1A, SBNO2, SCAF8, SCARB1, SDC2, SDF4, SEC14L1, SENP3-EIF4A1, SEPTIN9, SERGEF, SESTD1, SETD5, SFXN5, SGTA, SH3BP4, SH3D19,
SH3PXD2A, SHANK2, SIAH1, SIK3, SIN3A, SINHCAF, SIPA1L3, SKI, SLC12A7, SLC16A3, SLC17A9, SLC20A2, SLC22A23, SLC22A3, SLC25A33, SLC38A10, SLC39A14, SLC66A2, SLC7A1, SLC7A5, SLCO4A1, SLX9, SMAD3, SMAD3-DT, SMAD9,
SMARCC1, SMG1P3, SMYD3, SNAI3-AS1, SND1, SNTB1, SNX9, SORBS1, SOS1, SOX5, SPATS2, SPATS2L, SPG7, SPHK1, SPIRE2, SPPL3, SPRED2, SPTBN1, SPTSSA, SRCIN1, SRPK2, SS18L1, SSBP3, SSU72, ST3GAL6,
STAG1, STARD13, STAT5B, STAU1, STK24, STK25, STK39, STRN3, STXBP6, SUMF1, SUN1, SUPT3H, SYNJ2, TAF4, TAFA5, TAS2R14, TBC1D16, TBC1D22A, TBC1D4, TBC1D8, TBCD, TBL1X, TBL1XR1, TBX2-AS1, TCF12,
TCF7L2, TEAD1, TEAD3, TEAD4, TENT4A, TET3, TEX22, TGFBR3, THUMPD3-AS1, TJP2, TLK1, TMEM135, TMEM181, TMEM259, TMEM276-ZFTRAF1, TMEM37, TMEM51, TNFRSF10B, TNFRSF19, TNRC18, TNRC6A, TNRC6B, TNS3, TOX3, TRABD,
TRAP1, TRAPPC9, TRIB3, TRIM24, TRIM66, TRIM71, TRIO, TSPAN14, TSPAN4, TSPAN9, TTC28, TTC3, TTYH3, TUBGCP3, TULP4, UBE2D3, UBE2J2, UBE2K, UBE2O, UBE2R2, UBR5, UCK2, UCKL1, UNKL, URI1,
USP34, USP7, UTRN, VAV2, VGLL4, WAC, WDR27, WDR33, WDR4, WTAP, WWC2, WWOX, WWTR1, XPO7, XXYLT1, YAP1, YWHAE, YWHAQ, YWHAZ, ZBTB7A, ZCCHC14, ZEB1, ZFAND3, ZFHX3, ZFPM1,
ZFTRAF1, ZFYVE21, ZHX2, ZIM2, ZMIZ1, ZMYND8, ZNF148, ZNF217, ZNF516, ZNF518A, ZNF562, ZNF580, ZNF581, ZNF638, ZNF710, ZNF787, ZNRF1, ZNRF3, ZNRF3-IT1, ZXDC
